Organism: Homo sapiens
Source: Human Reference Atlas ASCT+B tables
Organ: allen brain
References: Siletti, Kimberly et al. 2022. "Transcriptomic diversity of cell types across the adult human brain." bioRxiv. https://doi.org/10.1101/2022.10.12.511898; https://doi.org/10.1101/2022.10.12.511898

Gene markers (4):
NXPH2 ROR1 IFNG-AS1 CTB-57H20.1

Cell type: DLNP_93, allen brain
Located in: cerebral cortex
